ureidoglycolate lyase activity
Arabidopsis thaliana, Gene Ontology annotations

Catalysis of the reaction: (S)-ureidoglycolate = glyoxylate + urea.

Identifier: GO:0050385
Parent terms: is a amidine-lyase activity
Aspect: molecular function
Evidence codes: IEA electronic annotation

Genes annotated directly (3):
- AT2G35810 (ureidoglycolate hydrolase): enables, IEA
- AT2G35820 (ureidoglycolate hydrolase): enables, IEA
- AT2G35830 (ureidoglycolate hydrolase): enables, IEA
